# MP:0002696 decreased circulating glucagon level

Organism: Mus musculus
Source: Enrichr library MGI Mammalian Phenotype 2017
Set type: genes associated with a phenotype

Genes (15):
Ghr, Pcsk1, Pdyn, Gpr68, Gnas, Onecut1, Crebbp, Dbh, Pcsk2, Scg5, Chrm3, Ncoa3, Cacna1b, Cacna1e, Gper1
